Organism: Homo sapiens
Source: GenCC gene-disease validity submissions

Genes (1):
- POU4F3 (POU class 4 homeobox 3): definitive (autosomal dominant, Ambry Genetics); strong (autosomal dominant, Labcorp Genetics (formerly Invitae)) PMID:8637595 PMID:9256502; strong (autosomal dominant, PanelApp Australia) PMID:8637595 PMID:9506947

Disease: autosomal dominant nonsyndromic hearing loss 15
Identifier: MONDO:0011226
